Organism: Homo sapiens
Source: DGIdb

Targets (10):
- ALPI (alkaline phosphatase, intestinal): DTC
- TP53 (tumor protein p53): DTC
- POLI (DNA polymerase iota): DTC
- FEN1 (flap structure-specific endonuclease 1): DTC
- RACGAP1 (Rac GTPase activating protein 1): DTC
- WRN (WRN RecQ like helicase): DTC
- FGF22 (fibroblast growth factor 22): DTC
- ALPL (alkaline phosphatase, biomineralization associated): DTC
- GLS (glutaminase): DTC
- POLH (DNA polymerase eta): DTC

Compound: THUNBERGINOL B
